# cobalt ion transport

Organism: Homo sapiens
Source: Gene Ontology annotations
Aspect: biological process
Evidence codes: IDA direct assay; IEA electronic annotation; ISS sequence or structural similarity

The directed movement of cobalt (Co2+) ions into, out of or within a cell, or between cells, by means of some agent such as a transporter or pore.

Genes annotated directly (5):
- MMGT1 (membrane magnesium transporter 1): involved in, IEA
- SLC11A2 (solute carrier family 11 member 2): involved in, IDA PMID:17109629; IEA
- SLC30A5 (solute carrier family 30 member 5): acts upstream of or within, IDA PMID:10330022; IDA PMID:11937503
- SLC39A8 (solute carrier family 39 member 8): involved in, ISS; IEA
- SLC41A2 (solute carrier family 41 member 2): involved in, ISS; IEA

Identifier: GO:0006824
Synonyms: cobalt transport
Parent terms: is a transition metal ion transport; is a monoatomic cation transmembrane transport
